# interleukin-23 receptor binding

Organism: Rattus norvegicus
Source: Gene Ontology annotations
Aspect: molecular function
Evidence codes: IEA electronic annotation; ISO sequence orthology

Binding to an interleukin-23 receptor.

Genes annotated directly (2):
- Il12b (interleukin 12B): contributes to, IEA; ISO
- Il23a (interleukin 23 subunit alpha): contributes to, IEA; ISO

Identifier: GO:0045519
Parent terms: is a cytokine receptor binding
